Gene set: PMC8063120 F4
Species: Homo sapiens
Database: Enrichr library PFOCR Pathways 2023
Study: PMC8063120
Set type: genes read from a pathway figure of a published paper
Resource: https://pfocr.wikipathways.org/

Genes (11):
- SMAD4 (SMAD family member 4)
- SMAD1 (SMAD family member 1)
- SMAD5 (SMAD family member 5)
- SMAD2 (SMAD family member 2)
- RUNX2 (RUNX family transcription factor 2)
- SMURF2 (SMAD specific E3 ubiquitin protein ligase 2)
- APC (APC regulator of Wnt signaling pathway)
- SMAD6 (SMAD family member 6)
- SMAD7 (SMAD family member 7)
- MKKS (MKKS centrosomal shuttling protein)
- SMAD3 (SMAD family member 3)
